GO0009982 pseudouridine synthase activity
Mus musculus, miEAA, miRWalk GO mature

microRNAs (2):
- mmu-miR-425-5p
- mmu-miR-124-3p
